# negative regulation of aldosterone biosynthetic process

Organism: Homo sapiens
Source: Gene Ontology annotations
Aspect: biological process
Evidence codes: IDA direct assay; IMP mutant phenotype

Any process that stops, prevents, or reduces the frequency, rate or extent of the chemical reactions and pathways resulting in the formation of aldosterone.

Genes annotated directly (4):
- REST (RE1 silencing transcription factor): involved in, IMP PMID:19342457
- BMP5 (bone morphogenetic protein 5): involved in, IDA PMID:19584291
- DKK3 (dickkopf Wnt signaling pathway inhibitor 3): involved in, IDA PMID:16981135
- BMP2 (bone morphogenetic protein 2): involved in, IDA PMID:19584291

Identifier: GO:0032348
Synonyms: down regulation of aldosterone biosynthetic process; down-regulation of aldosterone biosynthetic process; downregulation of aldosterone biosynthetic process
Parent terms: is a regulation of aldosterone biosynthetic process; is a negative regulation of steroid hormone biosynthetic process; is a negative regulation of alcohol biosynthetic process
Regulates: negatively regulates aldosterone biosynthetic process
